Organism: Homo sapiens
Source: miEAA, miRBase Seed family mature

microRNAs (1):
hsa-miR-4286

microRNA set: CCCCACU
